proteoglycan binding
Mus musculus, Gene Ontology annotations

Binding to a proteoglycan, any glycoprotein in which the carbohydrate units are glycosaminoglycans.

Identifier: GO:0043394
Parent terms: is a protein binding; is a carbohydrate derivative binding
Child terms with annotated genes: chondroitin sulfate proteoglycan binding (3); heparan sulfate proteoglycan binding (26); syndecan binding (9)
Aspect: molecular function
Evidence codes: IBA biological aspect of ancestor; IEA electronic annotation; ISO sequence orthology

Genes annotated directly (3):
- Col2a1 (collagen, type II, alpha 1): enables, IEA; ISO PMID:29030641
- Comp (cartilage oligomeric matrix protein): enables, IEA; ISO PMID:29030641
- Fn1 (fibronectin 1): enables, IBA; IEA; ISO PMID:29030641

Genes annotated directly: enables, ISO (13):
BC051665, Col5a3, Cts3, Cts8, Ctsj, Ctsl, Ctsm, Fcna, Fcnb, Mfn2, Ptn, Sbp, Sbpl

Genes annotated directly: enables, IEA; ISO (6):
Col5a1, Ctsb, Ctss, Ctsk, Slit2, Nid1

Further genes annotated to more specific terms (31):
Agrn Apoe App Atp1a3 Cfh Cfhr4 Chrd Dag1 Fbln7 Fst Gpnmb Grem1 Hpse Hpse2 Hrg Itgam Lipc Lpl Lrrtm4 Nf1 Pla2g2d Psg17 Psg22 Psg23 Ptprc
Ptprf Ptprs Sdcbp Sema5a Slit1 Tnc
